Organism: Homo sapiens
Source: Harmonizome dataset COSMIC Cell Line Gene Mutation Profiles
Set type: cell line
Association: gene-cell line associations by mutation of gene in cell line
Measurement: gene mutation by data aggregation

Genes (735):
TNRC6A IL21R SRRD VWF NDST4 STIM2 CCT6A SATB2 AKAP13 CEP295 EFL1 PAFAH1B2 ARR3 PLPP1 H2AC16 LILRB5 LILRB1 COL4A3 ATG9B TCF7L2 MAN2C1 ASTE1 CHD5 COL5A3 ZPLD1
KCNC4 FKBP15 ATG2B SLC17A4 SUN1 CCDC82 ZNF157 SRPX2 IL12RB2 MYH6 USP24 RANBP6 COL27A1 GTPBP10 DNAH14 ANKFN1 ZBTB24 MACF1 CADPS NAA15 HOXB3 IKZF1 CAGE1 SUMF1 MCF2L2
SCFD1 DHX15 CSMD2 GDF6 PRDM13 ST6GALNAC5 ROS1 FMO2 SPATA7 SPTBN5 EFNB3 TET1 ABCA5 PRDM4 ARMCX2 ADH7 ZNF574 WDFY1 DZIP1 PPEF2 ADAMTSL1 IL16 OR2V1 PTPRC UGT1A5
KANK1 WDR49 ZNF878 GOLGA6C FNTB TRAF7 HARS1 SIRT1 IGF1R HOXB9 NLGN1 PCDHB18P MUC4 NPC1 AJUBA PCDHGA7 AP1M2 SHKBP1 PDZD11 MYO7B RAI1 BORCS5 ARF5 RPL14 IFNG
GLG1 PHLPP1 CRHR1 USP48 PHYKPL AADACL2 PCDH18 SLC6A7 STX16 MIA2 KAT14 FOXP1 SPATC1 THEMIS INSRR CPEB1 ZNF680 CD274 DLGAP4 HEPACAM2 PLXNA4 APOB EPHA8 ZFHX4 RABGAP1L
RIMS2 TRPM3 CAPN12 NUAK1 RCE1 ADGRG4 GBE1 CSPG4 SLC25A27 ZNF566 DNAH17 RAPGEF5 SSH1 CCDC154 KMT2C TRIM64C MAZ MYH8 ZNF585B SCN9A TRMT13 NEO1 KIF4B YTHDF2 PRB2
PCDHGA10 AKAP12 ATP8B4 PLIN4 JAK3 SLC9A4 ZNF491 SPINT4 CYP3A4 ZNF43 NECAB3 FOLR2 PKD1 CBX2 ADAMTS9 HR TSLIG3C HCFC2 CCHCR1 TTN GAB4 TRIP13 GAS2 CORO1C SORCS2
PRTG MAP2 XPNPEP3 OR11L1 TGFB3 GSDMA NLRX1 COL6A3 SHROOM2 DLK1 RRAS TNRC6B ADPGK CLEC4C MCOLN2 UBXN6 ABCG5 OR5H14 TRIP12 KDM5D OR6T1 LIG4 MUC5B TRPV4 RBM26
CHRNA10 FGD5 RANBP2 AOX1 CYFIP2 DNAH12 TMEM61 BAG3 CPN2 ZNF778 BOLL KAT6A STEAP1B SLC5A6 SHD LTB4R2 GTF2H3 CNTNAP2 ZNF831 ATP1A4 ZNF573 ANGPTL1 CBFA2T2 PSEN2 PCLO
PCDHB3 CA10 BAZ2B DENND2C ZBTB38 FANCB PIPOX SORL1 TNRC18 STEAP4 R3HDM1 GTF3C1 CYP4B1 MLPH CCN5 MUC16 IPCEF1 CYBRD1 ZNF572 SLC5A7 NLRP6 CLSTN2 TCAF1 USP34 OR2Y1
SGMS1 TRIM49B OR51I2 ANKS1B CDH19 CYP3A7 IGSF9B THRA CFAP43 OR2M3 DRC7 UGT1A4 HTR3B PSMB2 SLFN11 ZNF814 HYCC2 FBXO21 SOX13 SLC28A2 ESR1 SLC35A5 TEK APC HGFAC
HMCN1 EPC1 SNAP91 SEMA3E NR3C2 SLC2A10 VDAC1 MTMR3 ARHGAP35 TAOK3 COL12A1 BCR KIAA1671 SLC6A18 SHISA6 CACNA1C RGPD4 BTAF1 PKN3 PPP1R9A ADAM30 MAGI2 AGAP7P ZACN EPHA6
RPS25 MOCOS SECTM1 GCM1 COL24A1 ARHGEF10 PPP1R13L DGKG AHNAK2 SLC35B3 TUBB3 UGGT2 DNAH1 DNAH10 LRP2 CD5 IFT172 EPHA5 JAML TRIT1 NOTCH1 HTRA4 PLCB1 COL16A1 NOD1
DMXL1 SLCO2B1 ERVW-1 ST3GAL3 FABP7 RBM14 DCHS2 TNFAIP6 SYNE1 TTC21B TM4SF20 KDELR1 MYH10 CLNK OAZ2 CCR5 EME2 SLC36A2 GAK TRHR PDE1C ICE1 RFPL4B LAMA1 DDX54
KEL SETD5 ATP2A3 CCDC61 ZFR APOA4 PGBD3 HOMER1 TTLL2 CNTN6 CRYBG2 DNAJC24 LDLR ZC3H7B FAT1 TBX22 MYBPC2 FCGBP ARFGEF3 SRGAP1 H1-3 STAC CSAG4 SEC23IP JAK1
IHH F5 H3C3 TMEM131 DIMT1 NEK5 GLP2R KIF5C F2 COL4A5 MTMR10 TP53 LCN15 ARHGAP5 INPP5B FNTA NAV3 PKD1L3 DUOX2 CHMP1A TRIM24 MOB1B FCRL1 ITPR2 BLTP1
KLHL1 MYOF TPH1 SEMA6A PIK3CB H2BC12 SLC25A3 ESRP1 CNDP2 ABI3 DNAAF2 RMND5B RNF2 ABCA9 KLHDC2 POM121L3P ADGRG1 GRIK3 ABCD1 HLA-DQB1 SDK1 METTL21A ZNF812P ITGA11 NDST3
APBA2 ARAP1 WSCD2 OSBPL3 SPEN NEB POM121L2 SLC22A6 KIF15 TTC12 EGFLAM TENT5A TUBB2A SLC25A52 TRAFD1 ADAMTS12 TBC1D14 ZNF254 MCU ANKRD44 GPNMB BAG6 DOCK2 MYBL1 RBPMS
DNAH9 FAM135B USP35 GPR6 DPF3 ZNF334 RALGAPA2 MYO5B KCNG3 RTN2 MED12 LRRC14B KRT18 CDYL2 NISCH CADPS2 TRPM5 CAMTA1 DAG1 N4BP1 MKI67 COASY VAT1L TONSL MEMO1P1
SLC22A3 GPR83 SI DMTN ZNRF3 RIMBP2 ESYT2 MYO5C PRPF40B EPHA7 MRPL1 RAPGEF2 SPINT1 BRCA2 TUBA3C CYSLTR2 SLCO6A1 DCAKD NTS RARS1 OPRL1 EP300 MYH13 COL6A2 ENTREP1
GABRA3 GTF2IRD2 TAS2R60 CCSER1 TSHZ1 HDAC7 TUBAL3 PPIB MTG1 SERPINA6 PEX1 KRTAP10-11 SLCO3A1 COPB1 MUC3A POLA2 FREM2 NIPAL1 ZNF140 TRPV5 NRG2 APLP2 MUC5AC SPAG16 PCTP
ATP4A TEKT1 CCDC33 ADH1A EDA SMG6 NLRP11 SOX9 RPA2 NDUFA6 ACACB BMPER FES GJA10 CR1 RAPGEF4 SHROOM3 H2BC5 BLTP3B FFAR2 NSRP1 PROM1 MIS18BP1 SCN8A PCDHGA5
DPP6 KCTD12 PZP RNF182 HIPK2 SYCP3 ATP13A5 ZNF76 DNAH8 KDELR3 DOCK8 ASPH RYR1 ODAD2 MUC12 TAS2R4 SNX10 STC1 TGM1 ERCC2 LOXHD1 KIAA1755 TCF12 MBD5 EXOC6B
MST1 SELP POLR3G HELZ MYLK3 LRP1B GLIS3 MICAL1 ALDH1L2 PITPNC1 TECTA LRRC43 BRD10 TTC21A SERPINA7 LAMB3 MUCL3 MANBA C4BPA MAP3K5 AGK IL10RA ENPP5 IFNL3 USH2A
PSTPIP2 IFT80 CHRDL1 SLIT2 NLRP2 PANK4 TENM1 IGSF10 ITIH4 TMEM120B GTF3C4 MEFV ASB5 FBLN1 ATPAF1 GALNTL6 SLC6A11 OR8B12 CBY2 CCNB3 MTCL2 NBEA SPTBN4 KCTD21 CPSF1
COL19A1 COL7A1 CAMKMT FAM111B OR3A3 CARMIL3 ZNF284 FLNC EXOC7 ADAM19 WNK4 SNX25 CDC27 KCNC2 DLEC1 NBPF10 KASH5 ITPR1 GPR34 KLK12 ABCC12 GPRIN3 ODF2 AP1G2 CALHM2
CDH23 TPTE SLC6A14 EOGT LYSMD3 AHNAK ADAM22 PADI4 DSP ESS2 MORF4L2 ADGRG7 AMN FAM161A LRIT3 SPTY2D1 HNRNPCL1 SMAD5 ADGRV1 USP17L2 PCP4 PTPN2 PCOLCE PTPRK POU3F3
PCDH15 AFDN POMT2 ZFYVE16 UBXN8 ROCK1 RAB11FIP4 CUL9 GDF2 SLC30A10 ACAD11 POU5F1B SPTB OR56B4 RIMS1 BICDL1 STK26 DAD1 MUC3B WNK2 RBM15B SLC1A1 TECRL POM121 PKD2L1
ASPSCR1 CGAS VCAN NEK4 KAT8 AMOT KIF1C PTPRT GHRL DNHD1 OR52K2 NR1D1 LCP2 SERPINF1 ZNF32 ZKSCAN1 TEX15 SLC3A2 HECW1 THSD7A SNRNP35 LAMA2 PDZRN4 TTLL9 POLB
DHX40 DGKA ADGRB3 COG8 PRRT3 ZNF264 IFI6 OR5H6 SYT9 GRB7

Set: LN-18
Human brain, cerebrum; right temporal lobe, glioblastoma; glioma; grade IV cell line; established from a 65 years old white male. (BRENDA Tissue and Enzyme Source Ontology, BTO_0002005)
